Phenotype: chronological lifespan: decreased (part 2 of 4)
Species: Saccharomyces cerevisiae S288C
Database: Saccharomyces Genome Database phenotype annotations
Description: The number of days that a culture remains viable in stationary phase.
Child terms with annotated genes: chronological lifespan: decreased (menadione) (6); chronological lifespan: decreased (glutamine) (1); chronological lifespan: decreased (resveratrol) (2); chronological lifespan: decreased (curcumin) (1); chronological lifespan: decreased (4-hydroxy-TEMPO) (3); chronological lifespan: decreased (sirolimus) (2); chronological lifespan: decreased (hydrogen sulfide) (1); chronological lifespan: decreased (ginsenoside Rg1) (1)

Genes whose perturbation gives this phenotype, continued:
- UFO1: null, systematic mutation set PMID:24151994
- MRPL32: null, systematic mutation set PMID:24151994
- MHP1: null, competitive growth PMID:24586198
- RPB4: null, systematic mutation set PMID:24151994
- SWR1: null, systematic mutation set PMID:29575540
- JJJ1: null, systematic mutation set PMID:29575540
- VPS1: null, systematic mutation set PMID:24151994
- FUS3: null, systematic mutation set PMID:29575540
- CEM1: null, systematic mutation set PMID:24151994
- SDH5: null, classical genetics PMID:19628817; null, systematic mutation set PMID:24151994
- SDH1: null, large-scale survey, one of the top 30 short-lived strains lacking a single nuclear-encoded mitochondrial gene; CLS of 12 PMID:37086368; null, classical genetics, glucose (2%), significant reduction in the CLS of the null mutant relative to wt under non-restricted conditions PMID:38717792
- BUD25: null, systematic mutation set PMID:24151994
- GSY2: null, systematic mutation set PMID:20883526
- LPD1: null, classical genetics, glucose (2%), significant reduction in the CLS of the null mutant relative to wt under non-restricted conditions PMID:38717792
- GIM3 (tubulin-binding prefolding complex subunit GIM3): null, systematic mutation set PMID:24151994
- SRB5: null, systematic mutation set PMID:24151994
- PEX11: null, classical genetics, oleate-containing media (0.1%), median lifespan decreased from 15 days in wt to 11 days in the null, while maximal lifespans are equ PMID:31273644; null, classical genetics, oleic acid PMID:36209442
- MRP17: null, systematic mutation set PMID:24151994
- RIB1: null, systematic mutation set PMID:24151994
- ADH1: null, systematic mutation set PMID:24151994; null, competitive growth PMID:24586198
- ATG21: null, competitive growth PMID:24586198
- IDH1: null, systematic mutation set PMID:24151994; null, classical genetics, glucose (2%), significant reduction in the CLS of the null mutant relative to wt under non-restricted conditions PMID:38717792
- CLN3: overexpression, classical genetics, nutrient pre-depletion, viability decreases after 3 days in depleted medium, but increases after 5 days due to adaptive regr PMID:17710147
- NUM1: null, systematic mutation set PMID:29575540
- REG1: null, systematic mutation set PMID:24151994
- ATP18: null, systematic mutation set PMID:29575540
- MRF1: null, systematic mutation set PMID:24151994
- ELP4: null, systematic mutation set PMID:24151994
- SUT1: null, competitive growth PMID:24586198
- RAS2 (Ras family GTPase RAS2): activation, classical genetics PMID:12586694; null, systematic mutation set PMID:24151994; null, competitive growth PMID:24586198; 1 more
- DRS2: null, systematic mutation set PMID:29575540
- CHP1: null, competitive growth PMID:24586198
- GLK1: null, classical genetics PMID:24586198; null, competitive growth PMID:24586198
- BUB3: null, systematic mutation set PMID:29575540
- ARO5: null, competitive growth PMID:24586198
- BUD23: null, systematic mutation set PMID:24151994
- YNL234W: null, systematic mutation set PMID:29575540
- POR2 (putative porin POR2): null, systematic mutation set PMID:24151994
- RAM1: null, systematic mutation set PMID:24151994
- PEX13: null, systematic mutation set PMID:29575540
- EMC3: null, competitive growth PMID:24586198
- YPT7: null, systematic mutation set PMID:24151994; null, systematic mutation set PMID:29575540
- SIN3: null, systematic mutation set PMID:24151994
- HAL9: null, competitive growth PMID:24586198; null, systematic mutation set PMID:29575540
- YBR226C: null, systematic mutation set PMID:29575540
- ARF1: null, systematic mutation set PMID:20883526
- TDH1: null, systematic mutation set PMID:29575540
- FYV10 (glucose-induced degradation complex subunit FYV10): null, systematic mutation set PMID:24151994
- CIT2: null, systematic mutation set, strong CLS shortening in non-restricted (2%) glucose with >3 days difference compared to wt PMID:20421943; null, classical genetics, glucose (2%), significant reduction in the CLS of the null mutant relative to wt under non-restricted conditions PMID:38717792
- CST6: null, competitive growth PMID:24586198
- VAM7: null, systematic mutation set PMID:24151994
- BMH1: null, systematic mutation set PMID:29575540
- HFA1: null, systematic mutation set PMID:24151994
- LSC1: null, classical genetics PMID:24586198; null, competitive growth PMID:24586198
- VPS33: null, systematic mutation set PMID:24151994
- TRM7: null, competitive growth PMID:24586198
- MFB1: null, competitive growth PMID:24586198
- VMA11: null, systematic mutation set PMID:24151994; null, systematic mutation set PMID:29575540
- MRPL35: null, systematic mutation set PMID:24151994
- RAD4 (Rad4p): null, systematic mutation set PMID:24151994
- PYK2: null, competitive growth PMID:24586198
- BCY1: null, systematic mutation set, strong CLS shortening in non-restricted (2%) glucose with >3 days difference compared to wt PMID:20421943
- RPA12: null, systematic mutation set PMID:29575540
- ECM33: null, systematic mutation set PMID:24151994
- PFF1: null, competitive growth PMID:24586198
- FMC1: null, systematic mutation set, strong CLS shortening in non-restricted (2%) glucose with >3 days difference compared to wt PMID:20421943
- GEM1: null, systematic mutation set PMID:24151994
- KAR5: null, systematic mutation set PMID:29575540
- SSF1: null, systematic mutation set PMID:20883526
- LDB17: null, systematic mutation set PMID:24151994
- AFT2: null, systematic mutation set PMID:29575540
- MSS116 (ATP-dependent RNA helicase): null, systematic mutation set PMID:24151994
- YIL141W: null, systematic mutation set PMID:29575540
- BUD3: null, systematic mutation set PMID:29575540
- CBS1: null, systematic mutation set PMID:24151994
- ISA1: null, systematic mutation set PMID:24151994
- MBB1: null, systematic mutation set PMID:29575540
- TWF1: null, systematic mutation set PMID:20883526; null, systematic mutation set PMID:24151994
- COQ9 (ubiquinone biosynthesis protein COQ9): null, systematic mutation set PMID:24151994; null, large-scale survey, one of the top 30 short-lived strains lacking a single nuclear-encoded mitochondrial gene; CLS of 22 PMID:37086368
- SPE3: null, classical genetics, nitrogen starvation, nitrogen starvation (fasting)-mediated chronological lifespan extension is abolished in the null mut PMID:39117797
- DSE1: null, classical genetics, SDC with 2% glucose, CLS is shortened relative to wt in glucose-containing media PMID:37796660
- RPL37A: null, systematic mutation set PMID:20883526
- YDR048C: null, competitive growth PMID:24586198
- SKI7: null, competitive growth PMID:24586198
- ADE4: null, competitive growth PMID:24586198
- YIH1: null, systematic mutation set, weaker CLS shortening in non-restricted (2%) glucose with 3 days or less difference compared to wt PMID:20421943
- PEA2: null, systematic mutation set PMID:24151994
- KTI12: null, systematic mutation set PMID:29575540
- OPT2: null, systematic mutation set PMID:24151994
- KEX2: null, competitive growth PMID:24586198; null, systematic mutation set PMID:29575540
- YAP3: null, competitive growth PMID:24586198
- YET3: null, systematic mutation set PMID:24151994
- DUG2: null, systematic mutation set PMID:24151994
- PCL8: null, systematic mutation set PMID:29575540
- CSM2: null, systematic mutation set PMID:29575540
- SMI1: null, systematic mutation set PMID:24151994
- ISA2: null, systematic mutation set PMID:24151994
- FES1: null, systematic mutation set PMID:24151994; null, systematic mutation set PMID:29575540
- ECM22: null, systematic mutation set PMID:29575540
- MSN5: null, systematic mutation set PMID:24151994
- OPI9: null, systematic mutation set PMID:29575540
- CKA2: null, competitive growth PMID:24586198
- HEM14: null, systematic mutation set PMID:24151994
- MRPL22: null, systematic mutation set PMID:24151994
- AAG1: overexpression, classical genetics, reduction in CLS relative to wt PMID:38713053
- ARN1: null, competitive growth PMID:24586198
- THP3: null, systematic mutation set PMID:24151994
- VMA3: null, systematic mutation set PMID:24151994
- RPI1: null, systematic mutation set PMID:24151994
- MRPL20: null, systematic mutation set PMID:24151994
- RTG1 (Rtg1p): null, systematic mutation set, strong CLS shortening in non-restricted (2%) glucose with >3 days difference compared to wt PMID:20421943
- HAT1: null, systematic mutation set PMID:20883526
- TEL1: null, classical genetics, Quercetin extends chronological life span of tel1-Δ cells to resemble that of wild type PMID:29606760
- WTM2: null, systematic mutation set PMID:29575540
- BFR1: null, systematic mutation set PMID:24151994
- ADE12: null, systematic mutation set PMID:24151994
- ATP12: null, systematic mutation set PMID:24151994; null, large-scale survey, one of the top 30 short-lived strains lacking a single nuclear-encoded mitochondrial gene; CLS of 3  PMID:37086368
- NAP1: null, competitive growth PMID:24586198
- YPC1: overexpression, classical genetics, CLS is shorter relative to cells overexpressing a catalytically inactive mutant, ypc1-C27F PMID:27008706
- VAM6: null, systematic mutation set PMID:29575540
- TPK1: null, homozygous diploid, large-scale survey PMID:21447998
- MSG5: null, competitive growth PMID:24586198
- PER1: null, systematic mutation set PMID:24151994
- RRG8: null, systematic mutation set PMID:24151994
- YOR111W: null, homozygous diploid, large-scale survey PMID:21447998
- SNF4: null, systematic mutation set PMID:24151994
- SPT3: null, homozygous diploid PMID:22021441
- ATH1: null, systematic mutation set PMID:24151994
- HYP2: conditional, classical genetics, nitrogen starvation | elevated temperature (28°C), nitrogen starvation (fasting)-mediated chronological lifespan extension is abolished at the restrict PMID:39117797
- MRPS35: null, systematic mutation set PMID:24151994
- IRC19: null, systematic mutation set PMID:24151994
- ATG3: null, systematic mutation set PMID:24151994
- SND3: null, systematic mutation set PMID:29575540
- YDR491C: null, competitive growth PMID:24586198
- HMT1: null, systematic mutation set PMID:29575540
- SWS2: null, systematic mutation set PMID:24151994
- PET494: null, systematic mutation set PMID:24151994; null, competitive growth PMID:24586198
- ISM1: null, homozygous diploid, large-scale survey PMID:21447998
- YIG1: null, systematic mutation set PMID:29575540
- SSN3: null, systematic mutation set PMID:20883526; null, systematic mutation set PMID:24151994
- ATG20: null, systematic mutation set PMID:24151994
- RNH201: null, competitive growth PMID:24586198
- PET54 (Pet54p): null, systematic mutation set PMID:24151994
- VPS8: null, systematic mutation set PMID:24151994
- ASE1: null, systematic mutation set PMID:24151994
- MGM101: null, systematic mutation set PMID:24151994
- VMA21: null, systematic mutation set PMID:24151994
- GOS1: null, systematic mutation set PMID:24151994
- SLX5: null, systematic mutation set PMID:24151994; null, classical genetics, reduction in both maximum (18 days vs 21 days; 14.3%) and mean (9 days vs 14 days; 35.7%) lifespan c PMID:39730145
- MSH2: null, systematic mutation set PMID:20883526
- GCV3: null, systematic mutation set PMID:24151994
- RDL2: null, competitive growth PMID:24586198
- AAD4: null, systematic mutation set PMID:24151994
- PGM2: null, competitive growth PMID:24586198
- PHA2: null, systematic mutation set PMID:24151994
- RSM22: null, systematic mutation set PMID:24151994
- CSS3: null, competitive growth PMID:24586198
- HER2: null, systematic mutation set PMID:24151994
- LHS1 (Hsp70 family chaperone LHS1): null, systematic mutation set PMID:20883526
- YGR045C: null, competitive growth PMID:24586198
- PCL1: null, systematic mutation set PMID:29575540
- BDH2: null, systematic mutation set PMID:29575540
- KGD1: null, systematic mutation set PMID:20883526; null, systematic mutation set PMID:24151994; null, classical genetics, glucose (2%), significant reduction in the CLS of the null mutant relative to wt under non-restricted conditions PMID:38717792
- PEX21: null, systematic mutation set PMID:29575540
- ERG24: null, systematic mutation set PMID:20883526
- MRPL6: null, systematic mutation set PMID:24151994
- RPS27B: null, systematic mutation set PMID:24151994
- PEP4: null, systematic mutation set PMID:24151994; null, competitive growth PMID:24586198; null, systematic mutation set PMID:29575540; 1 more
- MRPL38: null, systematic mutation set PMID:24151994
- NIS1: null, competitive growth PMID:24586198
- MPC1: null, competitive growth PMID:24586198
- LSC2 (succinate--CoA ligase (GDP-forming) subunit beta): null, classical genetics PMID:24586198; null, competitive growth PMID:24586198; null, classical genetics, glucose (2%), significant reduction in the CLS of the null mutant relative to wt under non-restricted conditions PMID:38717792
- RGA1: null, competitive growth PMID:24586198
- PET122: null, systematic mutation set PMID:24151994
- YLR236C: null, systematic mutation set, weaker CLS shortening in non-restricted (2%) glucose with 3 days or less difference compared to wt PMID:20421943
- SVL3: null, competitive growth PMID:24586198
- PET309: null, systematic mutation set PMID:24151994
- ZEO1: null, competitive growth PMID:24586198
- ISU2: null, systematic mutation set PMID:24151994; null, competitive growth PMID:24586198
- ERV29: null, competitive growth PMID:24586198
- MRPL15: null, systematic mutation set PMID:24151994
- TUF1: null, systematic mutation set PMID:24151994
- TUM1: null, systematic mutation set PMID:24151994
- NCA3: null, systematic mutation set PMID:24151994
- VMA6: null, systematic mutation set PMID:24151994
- GET1: null, systematic mutation set PMID:24151994
- YMR135W-A: null, competitive growth PMID:24586198
- LIA1: null, classical genetics, nitrogen starvation, nitrogen starvation (fasting)-mediated chronological lifespan extension is significantly decreased i PMID:39117797
- IGD1: null, competitive growth PMID:24586198
- HSP82: unspecified, classical genetics, quiescent, after 5 days of starvation <5% survival of quiescent mutant cells compared to 80% of wt cells; after PMID:32920053
- ICT1 (lysophosphatidic acid acyltransferase ICT1): null, homozygous diploid, large-scale survey PMID:21447998
- ALG8 (dolichyl-P-Glc:Glc1Man(9)GlcNAc(2)-PP-dolichol alpha-1,3-glucosyltransferase): null, competitive growth PMID:24586198
- COX9: null, systematic mutation set PMID:24151994
- SCW11: null, classical genetics, SDC with 2% glucose, CLS is shortened relative to wt in glucose-containing media PMID:37796660
- UPS3 (Ups3p): null, competitive growth PMID:24586198
- YUH1: null, systematic mutation set PMID:24151994
- MBP1: null, competitive growth PMID:24586198; null, systematic mutation set PMID:29575540
- CHS6: null, competitive growth PMID:24586198
- CLC1 (clathrin light chain CLC1): null, homozygous diploid, large-scale survey PMID:21447998; null, systematic mutation set PMID:24151994
- ART5: null, systematic mutation set PMID:29575540
- AIM26: null, competitive growth PMID:24586198
- POP2: null, systematic mutation set PMID:24151994
- AFT1: null, classical genetics, premature aging relative to wt cells PMID:37047194
- FMP30 (N-acetylphosphatidylethanolamine-hydrolyzing phospholipase D): null, systematic mutation set PMID:24151994
- DGA1: null, systematic mutation set PMID:29575540
- PRY1: null, systematic mutation set PMID:20883526
- MIP1: null, systematic mutation set PMID:24151994
- ATG12: null, systematic mutation set, strong CLS shortening in non-restricted (2%) glucose with >3 days difference compared to wt; fully e PMID:20421943; null, systematic mutation set PMID:24151994; null, systematic mutation set PMID:29575540
- STE14: null, systematic mutation set PMID:24151994
- GRX2: null, classical genetics PMID:29790350
- TOM5: null, systematic mutation set PMID:24151994
- REX2: null, competitive growth PMID:24586198
- RTS1: null, systematic mutation set PMID:24151994
- NUP42: null, systematic mutation set PMID:24151994
- SHY1: null, large-scale survey, one of the top 30 short-lived strains lacking a single nuclear-encoded mitochondrial gene; CLS of 14 PMID:37086368
- PCK1: null, systematic mutation set PMID:24151994; null, competitive growth PMID:24586198
- VPS21 (Rab family GTPase VPS21): null, systematic mutation set PMID:24151994
- SUN4: null, competitive growth PMID:24586198
- FPS1: null, systematic mutation set PMID:24151994; null, systematic mutation set PMID:29575540
- PET112: null, systematic mutation set PMID:24151994
- MSD1: null, systematic mutation set PMID:24151994
- ALT2: null, systematic mutation set PMID:20883526
- SSA4: null, systematic mutation set PMID:24151994
- RRM3: null, competitive growth PMID:24586198
- VPS4: null, systematic mutation set PMID:24151994; null, systematic mutation set PMID:29575540
- GID11: null, competitive growth PMID:24586198
- ARV1: null, competitive growth PMID:24586198
- YIP3: null, systematic mutation set PMID:24151994
- RPL13B: null, systematic mutation set PMID:20883526; null, systematic mutation set PMID:24151994
- NCS2: null, systematic mutation set PMID:29575540
- SHE3: null, competitive growth PMID:24586198
- YCP4: null, systematic mutation set PMID:24151994
- SHP1: null, systematic mutation set PMID:24151994
- YPR197C: null, competitive growth PMID:24586198
- KRE6: null, systematic mutation set PMID:24151994
- YLR334C: null, systematic mutation set PMID:29575540
- PEX31: null, competitive growth PMID:24586198
- SRL1: null, competitive growth PMID:24586198
- RFX1: null, competitive growth PMID:24586198
- YBL081W: null, systematic mutation set PMID:29575540
- SLX8: null, classical genetics, reduction in both maximum (16 days vs 21 days; 23.8%) and mean (7 days vs 11 days; 50%) lifespan com PMID:39730145
- ECM31: null, systematic mutation set PMID:24151994
- SER3 (phosphoglycerate dehydrogenase SER3): null, competitive growth PMID:24586198
- DMA1 (ubiquitin-conjugating protein DMA1): null, systematic mutation set PMID:29575540
- QCR8: null, systematic mutation set PMID:24151994
- KNH1: null, systematic mutation set PMID:24151994
- ETR1 (enoyl-): null, systematic mutation set PMID:24151994
- HSL7: null, systematic mutation set PMID:24151994
- MRE11: null, systematic mutation set PMID:20883526; null, systematic mutation set PMID:24151994
- CSE2: null, systematic mutation set PMID:24151994
- RNR1: null, systematic mutation set PMID:24151994
- DYN1: null, systematic mutation set PMID:29575540
- MKC7: null, systematic mutation set PMID:24151994
- RGS2 (GTPase-activating protein RGS2): null, classical genetics PMID:21255223
- SEA4: null, systematic mutation set PMID:29575540
- ATG8: null, systematic mutation set, strong CLS shortening in non-restricted (2%) glucose with >3 days difference compared to wt; fully e PMID:20421943; null, classical genetics, standard 2% glucose minimal medium, autophagy is required for extension of life span during caloric restriction PMID:23337777; null, systematic mutation set PMID:24151994
- IZH4: null, competitive growth PMID:24586198
- TRS65: null, systematic mutation set PMID:29575540
- COX7: null, systematic mutation set PMID:24151994
- RPO41: null, systematic mutation set PMID:24151994
- LAG1: null, systematic mutation set PMID:24151994
- CHC1: null, systematic mutation set PMID:24151994
- MON2: null, systematic mutation set PMID:24151994
- WHI2: null, homozygous diploid, large-scale survey PMID:21447998
- TRA1: null, classical genetics, significantly reduced CLS compared to wt cells with a faster decline in viability; no difference in  PMID:36315064
- DOM34: null, systematic mutation set PMID:29575540
- SPT10: null, classical genetics, slight decrease relative to wildtype; spermidine does not impact survival PMID:19801973; null, classical genetics, standard laboratory conditions PMID:22738658; null, systematic mutation set PMID:24151994
- ATG10: null, systematic mutation set, weaker CLS shortening in non-restricted (2%) glucose with 3 days or less difference compared to wt PMID:20421943; null, systematic mutation set PMID:24151994; null, competitive growth PMID:24586198
- ATP14: null, homozygous diploid, large-scale survey PMID:21447998
- MDS3: null, systematic mutation set PMID:24151994
- YER134C: null, competitive growth PMID:24586198
- YPT11 (Rab family GTPase YPT11): null, systematic mutation set PMID:29575540
- CIT1: null, competitive growth PMID:24586198; null, classical genetics, glucose (0.5%), caloric restriction-mediated extension of CLS is absent in the null mutant PMID:38717792
- ROX3: null, systematic mutation set PMID:24151994
- RCF2 (Rcf2p): null, competitive growth PMID:24586198
- QCR9: null, systematic mutation set PMID:24151994
- YAF9: null, systematic mutation set PMID:24151994
- UPS1: null, classical genetics, significant decrease in the CLS of the null mutant relative to wt cells PMID:37222845
- YJL007C: null, homozygous diploid, large-scale survey PMID:21447998
- ATG18 (phosphoinositide binding protein ATG18): null, systematic mutation set, strong CLS shortening in non-restricted (2%) glucose with >3 days difference compared to wt PMID:20421943; null, systematic mutation set PMID:20883526; null, systematic mutation set PMID:24151994; 1 more
- PLB2: null, competitive growth PMID:24586198
- FSH3: overexpression, classical genetics PMID:30776074
- MUB1: null, systematic mutation set PMID:24151994
- BOL2: null, systematic mutation set PMID:24151994
- MRS2: null, competitive growth PMID:24586198
- SHM2: null, competitive growth PMID:24586198
- MKK1: null, systematic mutation set PMID:29575540
- ATG9: null, systematic mutation set, weaker CLS shortening in non-restricted (2%) glucose with 3 days or less difference compared to wt PMID:20421943; null, systematic mutation set PMID:24151994
- SKO1: null, systematic mutation set, strong CLS shortening in non-restricted (2%) glucose with >3 days difference compared to wt PMID:20421943
- SDH4: null, classical genetics PMID:25328978; null, classical genetics, glucose (2%), significant reduction in the CLS of the null mutant relative to wt under non-restricted conditions PMID:38717792
- BUD8: null, competitive growth PMID:24586198
- YPR126C: null, systematic mutation set PMID:29575540
- ATP1: null, homozygous diploid, large-scale survey PMID:21447998; null, systematic mutation set PMID:24151994; null, large-scale survey, one of the top 30 short-lived strains lacking a single nuclear-encoded mitochondrial gene; CLS of 5  PMID:37086368
- EMI2: null, competitive growth PMID:24586198
- TMC1: null, competitive growth PMID:24586198
- HAP3: null, systematic mutation set PMID:20883526
- APL6: null, competitive growth PMID:24586198
- APP1: null, competitive growth PMID:24586198
- YPR003C: null, systematic mutation set PMID:29575540
- KIN1: null, competitive growth PMID:24586198
- SGF29: null, systematic mutation set, strong CLS shortening in non-restricted (2%) glucose with >3 days difference compared to wt PMID:20421943; null, classical genetics PMID:33831401
- MAK32: null, systematic mutation set PMID:24151994; null, competitive growth PMID:24586198
- MRT4: null, systematic mutation set PMID:20883526
- RPP1A: null, systematic mutation set PMID:24151994
- NPL3: null, systematic mutation set PMID:20883526
- OPI7: null, systematic mutation set PMID:29575540
- NOT5: null, systematic mutation set PMID:24151994
- COR1: null, systematic mutation set PMID:24151994
- COQ1: null, systematic mutation set PMID:24151994; null, large-scale survey, one of the top 30 short-lived strains lacking a single nuclear-encoded mitochondrial gene; CLS of 6  PMID:37086368
- TOS1: null, competitive growth PMID:24586198
- YOR364W: null, competitive growth PMID:24586198
- UBP14: null, systematic mutation set PMID:24151994; null, classical genetics PMID:24586198; null, competitive growth PMID:24586198
- MDM34 (ERMES complex subunit MDM34): null, systematic mutation set PMID:24151994
- DGK1: null, competitive growth PMID:24586198; null, systematic mutation set PMID:29575540
- UAF30: null, systematic mutation set PMID:24151994
- CSR2: null, systematic mutation set PMID:29575540
- DEF1 (DNA damage-responsive RNA polymerase-degradation factor DEF1): null, systematic mutation set PMID:24151994
